Set: root hair tip
Species: Homo sapiens
Database: Harmonizome dataset COMPARTMENTS Text-mining Protein Localization Evidence Scores
Description: The tip portion of an outgrowth of a root epidermal cell. (Gene Ontology, GO_0035619)
Set type: cellular component
Association: protein-cellular component associations from automated text-mining of biomedical literature
Measurement: association by text-mining

Genes (8):
ATN1, NUP85, WDR1, ENTPD1, CACNA1B, IRF6, ITGA2, GUSB
